microRNA: gga-miR-460a-3p
Species: Gallus gallus
Database: miRDB v6.0
Method: targets predicted by MirTarget, scored from 50 to 100; a score above 80 is most likely real

Predicted targets, score 80 to 90 (5):
- DNAJC3 (DnaJ heat shock protein family (Hsp40) member C3)
- HEATR5B (HEAT repeat containing 5B)
- MMP23A (matrix metallopeptidase 23A (pseudogene))
- PPP6R3 (protein phosphatase 6 regulatory subunit 3)
- RBM11 (RNA binding motif protein 11)

Transcript models since retired from RefSeq, score 80 or more (7):
XM_004943311, XM_015274464, XM_015286779, XM_015286784, XM_015286785, XM_015291623, XM_015296480
